Organism: Homo sapiens
Source: ChEA3 tissue library, breast
Content: genes co-expressed with the factor in samples of this tissue

Co-expressed genes (300):
CBX3P7, XTBD1, CTD-2195M15.1, PTGER4P2, RP11-299H22.3, AC023347.2, COQ5, FRG2DP, RP11-119J18.1, SLC24A5, PIEZO1P2, TRIM51CP, MC3R, DCT, SLC5A4, OR4F14P, NAIF1, IGHVIV-44-1, HM13, VMA12, AC006355.3, RP11-342M3.2, KRT8P46, AL672296.1, TMEM105,
KRT19P3, RP11-476I15.5, ARF1P1, RP11-266E8.2, OR4G11P, GAPDHP53, NOC2LP2, RP11-728L1.1, RP11-16P20.2, RP5-933K21.2, LRIT2, FAM166AP1, LL0XNC01-37G1.2, GU182343.1, VENTXP2, RP11-702L6.1, CTB-164L20.1, RPS27P5, TUBB4BP5, RP11-562I5.1, KRTAP22-1, REXO1L9P, HOXB2, CACNB1, RP11-1437A8.7,
RP11-23E10.7, FAM47C, MPTX1, RP11-383G10.1, RP11-17M15.2, SNX19P2, RP11-292K15.2, USP17L3, CYMP, RP11-810F22.1, KNCN, RP11-589C21.1, OR5BC1P, OR52Y1P, RPL23AP73, CH507-254M2.4, RP11-598O12.1, RP11-882I15.1, RP1-278E11.3, IQCF2, DNAJB8, RP4-809F18.1, DPPA5, LIN28AP1, RP11-312A15.1,
PGAM1P12, DPRXP7, PGAM4P1, RP11-453N3.1, RP11-583F24.6, ZNF215, RP11-93B21.1, OPN1LW, AC130709.1, IGSF11, ASH2LP1, CYP1D1P, RFC5P1, RP11-15J23.1, CHEK2P4, RP11-169E6.3, ZNF734P, MTCO2P7, RP11-959F10.4, RP11-467J12.3, RP4-764D2.1, RP11-551G24.3, CNDP2, RP11-349A22.2, CDCA4P2,
SLC25A6P6, RPL7AP25, PRAMEF28P, RP11-509P12.1, WDR82P1, FAM86C2P, OR5AN2P, AC097374.2, ATP5MC1P7, FAM163B, TRIM64C, MTATP6P27, TYRP1, RP11-506B6.5, COLGALT2, SALL1P1, TYR, CTD-2356P16.6, OR2U1P, KIF1C, CABYRP1, IL18RAP, ODF1, RXRG, RPS19P6,
MTCYBP17, OR1R1, RP5-884C9.3, KRT8P9, RPS26P30, SLC9A3P3, EIF3KP2, RPL36AP29, CCM2, RP5-1068B5.1, MTCO1P7, CACNG3, IGSF22, UGT2B26P, RP11-21I4.3, CTD-2535P7.2, NACAP5, RP1-161N10.1, TRIM68, AC080125.1, RPL17P3, RIPPLY1, TMCC2, ALG1L8P, TFDP3,
NABP2, RP11-68E19.1, RP11-307F22.2, DHX9P1, OR4F16, OR4F29, CSNK1A1P1, RP5-926E3.1, OR4D8P, DUTP7, FAM86C1P, OR4K8P, RP11-40F6.1, RP11-696F10.1, RPSAP11, RP11-218E15.1, RPL13P4, RP11-321E2.11, LDHAL6B, RP11-45J1.1, LL22NC03-23C6.12, RP11-322E11.1, CYP2A7P1, OR8J2, KRTAP19-1,
OR13H1, PKMP5, CIAPIN1P, TSPAN32, RP3-412A9.15, CTA-714B7.4, RP11-299H22.4, UBTFL5, COX7BP1, RP11-77I22.4, KRTAP6-3, AF013593.1, OR7D4, RP11-463H24.1, OR11G2, RP11-177C12.4, PEX11B, PMM2P1, RP11-392L5.2, RP11-723O4.3, CLCP1, OR1D3P, RP11-72M10.2, RP4-800O15.3, PCDHB8,
RP11-579D7.8, RP11-77B22.1, ASIC4, OCA2, IGHV7-56, IGKV1-37, RP4-738P11.4, RP11-632K20.6, KRT8P49, BCRP5, CTC-394G3.2, IQCF4P, PLP1, IFNWP5, LILRA3, ILF2P2, MRPL15P1, FOXD3, SHPK, RP11-294C11.10, CES5A, AC073551.1, FAM181B, PGAM1P1, ARHGAP44,
PRG2, SYT3, REXO1L12P, KRT43P, RP11-261C10.8, RP5-1189B24.1, LLPAC-136A2.1, RFPL1, TOMM22P6, FMO10P, CABLES1, CTAGE7P, RP11-466F5.9, OR9K2, HNRNPA1P74, PCDHGA1, ACR, BEAN1, OR2M4, RP11-402G3.6, MCCC1, FXYD6P2, MRGPRD, CABYR, KB-1572G7.4,
ACTN4P2, AC130464.1, CAP2P1, CDK2AP2P3, MTATP6P9, RP13-324D24.1, RP11-39C10.1, KIF18BP1, SMIM45, DEFB115, CH17-39B16.2, AC006499.1, RP13-539F13.2, RP4-614C10.4, RIIAD1, OR4A46P, RPL7P44, GPR143, RNF41, ZNF461, MRPS21P9, RP11-763B22.3, PTPN5, RP11-545M17.3, AP000445.1,
RP11-274J2.1, IGKV1D-37, SGCD, RHEBL1, CHRNB4, CC2D2B, HTR7P1, OR52K1, RPL17P1, RP11-441M10.1, FABP5P14, CEP89, GSTA8P, SCN11A, XKR3, CTD-2557P19.4, MTCYBP20, ZCCHC9, MESTP3, PCDHA3, VSTM2B, WTAPP1, SPATS1, PRSS55, CYP2W1

Transcription factor: HOXD12 (homeobox D12)
